RHOD (Homo sapiens): relations recorded in curated interaction databases

RHOD interacts with AAAS (BioGRID) [PMID 31871319]; ABCC1 (BioGRID) [PMID 31871319]; ABCC5 (BioGRID) [PMID 31871319]; ABCD3 (BioGRID) [PMID 31871319]; ABCE1 (BioGRID) [PMID 31871319]; ACSL3 (BioGRID) [PMID 31871319]; ACTN1 (BioGRID) [PMID 31871319]; ACVR1 (BIND/HPRD) [PMID 15761153]; ADCK5 (IntAct/BioGRID) [PMID 21988832]; ADCY9 (BioGRID) [PMID 31871319]; ADD1 (BioGRID) [PMID 31871319]; ADD2 (BioGRID) [PMID 31871319]; ADD3 (BioGRID) [PMID 31871319]; ADGRL1 (BioGRID) [PMID 31871319]; ADGRL2 (BioGRID) [PMID 31871319]; ADRB2 (BioGRID) [PMID 24561123]; AFG3L2 (BioGRID) [PMID 31871319]; AHCYL1 (BioGRID) [PMID 31871319]; AIF1L (BioGRID) [PMID 31871319]; AKAP12 (BioGRID) [PMID 31871319]; ALDH3A2 (BioGRID) [PMID 31871319]; ANK3 (BioGRID) [PMID 31871319]; ANKFY1 (BioGRID) [PMID 24102721]; ANKLE2 (BioGRID) [PMID 31871319]; ANKRD26 (BioGRID) [PMID 31871319].
RHOD interacts with ANO6 (BioGRID) [PMID 31871319]; ARHGAP1 (BioGRID) [PMID 31871319]; ARHGAP12 (BioGRID) [PMID 31871319]; ARHGAP21 (BioGRID) [PMID 31871319]; ARHGAP32 (BioGRID) [PMID 31871319]; ARHGAP35 (BioGRID) [PMID 31871319]; ARHGAP39 (BioGRID) [PMID 31871319]; ARHGAP5 (BioGRID) [PMID 31871319]; ARL13B (BioGRID) [PMID 31871319]; ARL6IP5 (BioGRID) [PMID 31871319]; ARPC2 (BioGRID) [PMID 31871319]; ARPC3 (BioGRID) [PMID 31871319]; ATP11A (BioGRID) [PMID 31871319]; ATP13A3 (BioGRID) [PMID 31871319]; ATP1A1 (BioGRID) [PMID 31871319]; ATP1B3 (BioGRID) [PMID 31871319]; ATP2B1 (BioGRID) [PMID 31871319]; ATP6AP1 (BioGRID) [PMID 31871319]; ATP6AP2 (BioGRID) [PMID 31871319]; AUP1 (BioGRID) [PMID 31871319]; BAIAP2 (BioGRID) [PMID 31871319]; BAIAP2L1 (BioGRID) [PMID 31871319]; BASP1 (BioGRID) [PMID 31871319]; BCAP31 (BioGRID) [PMID 31871319]; BCL7B (BioGRID) [PMID 33961781].
RHOD interacts with BET1 (BioGRID) [PMID 31871319]; BLTP1 (BioGRID) [PMID 31871319]; BLTP3A (BioGRID) [PMID 31871319]; BMPR1B (BIND/HPRD) [PMID 15761153]; BMPR2 (BioGRID) [PMID 31871319]; BRAF (BioGRID) [PMID 31871319]; BSG (BioGRID) [PMID 31871319]; C1QBP (BioGRID) [PMID 31871319]; C1orf198 (IntAct/BioGRID) [PMID 26186194, 28514442, 33961781]; C2CD2 (BioGRID) [PMID 31871319]; C2CD5 (BioGRID) [PMID 31871319]; CABLES1 (BioGRID) [PMID 31871319]; CALM1 (BioGRID) [PMID 31871319]; CALM2 (BioGRID) [PMID 31871319]; CALM3 (BioGRID) [PMID 31871319]; CAMLG (BioGRID) [PMID 31871319]; CANX (BioGRID) [PMID 31871319]; CAPZB (BioGRID) [PMID 31871319]; CASK (BioGRID) [PMID 31871319]; CAV1 (BioGRID) [PMID 31871319]; CAVIN1 (BioGRID) [PMID 31871319]; CBARP (BioGRID) [PMID 31871319]; CC2D1A (BioGRID) [PMID 31871319]; CCDC115 (BioGRID) [PMID 31871319]; CCDC28A (BioGRID) [PMID 31871319].
RHOD interacts with CCDC47 (BioGRID) [PMID 31871319]; CCDC8 (BioGRID) [PMID 31871319]; CCDC85C (BioGRID) [PMID 31871319]; CCDC88A (BioGRID) [PMID 31871319]; CCM2 (BioGRID) [PMID 31871319]; CD44 (BioGRID) [PMID 31871319]; CD99 (BioGRID) [PMID 31871319]; CDC42 (BioGRID) [PMID 31871319]; CDC42BPA (BioGRID) [PMID 31871319]; CDC42BPB (BioGRID) [PMID 31871319]; CDC42EP1 (BioGRID) [PMID 31871319]; CDC42EP4 (BioGRID) [PMID 31871319]; CDCA3 (BioGRID) [PMID 31871319]; CDH2 (BioGRID) [PMID 31871319]; CDK5 (BioGRID) [PMID 31871319]; CDKAL1 (BioGRID) [PMID 31871319]; CDKN2A (BioGRID) [PMID 31871319]; CEMIP2 (BioGRID) [PMID 31871319]; CEP89 (BioGRID) [PMID 31871319]; CETN3 (IntAct/BioGRID) [PMID 26186194, 28514442, 33961781]; CHCHD3 (BioGRID) [PMID 31871319]; CISD2 (BioGRID) [PMID 31871319]; CKAP4 (BioGRID) [PMID 31871319]; CLCC1 (BioGRID) [PMID 31871319]; CLCN7 (BioGRID) [PMID 31871319].
RHOD interacts with CLDND1 (BioGRID) [PMID 31871319]; CLINT1 (BioGRID) [PMID 31871319]; CLTC (BioGRID) [PMID 31871319]; CMPK1 (BioGRID) [PMID 31871319]; CNNM3 (BioGRID) [PMID 31871319]; CPD (BioGRID) [PMID 31871319]; CPNE8 (BioGRID) [PMID 31871319]; CSE1L (BioGRID) [PMID 31871319]; CSNK1G3 (BioGRID) [PMID 31871319]; CTDSP1 (BioGRID) [PMID 31871319]; CTNNA1 (BioGRID) [PMID 31871319]; CTNNB1 (BioGRID) [PMID 31871319]; CTNND1 (BioGRID) [PMID 31871319]; CUL1 (BioGRID) [PMID 31871319]; CXADR (BioGRID) [PMID 31871319]; CYFIP1 (BioGRID) [PMID 31871319]; CYP51A1 (BioGRID) [PMID 31871319]; DAAM1 (IntAct/BioGRID) [PMID 18218625, 26186194, 28514442, 31871319, 33961781]; DAB2 (BioGRID) [PMID 31871319]; DAG1 (BioGRID) [PMID 31871319]; DAPK3 (IntAct) [PMID 23454120]; DBN1 (BioGRID) [PMID 31871319]; DCBLD1 (BioGRID) [PMID 31871319]; DDRGK1 (BioGRID) [PMID 31871319]; DDX18 (BioGRID) [PMID 31871319].
RHOD interacts with DDX31 (BioGRID) [PMID 31871319]; DDX52 (BioGRID) [PMID 31871319]; DDX56 (BioGRID) [PMID 31871319]; DENND4C (BioGRID) [PMID 31871319]; DEPDC1B (BioGRID) [PMID 31871319]; DHCR7 (BioGRID) [PMID 31871319]; DHRS7B (BioGRID) [PMID 31871319]; DIAPH1 (IntAct/BioGRID) [PMID 18218625, 26186194, 28514442, 31871319, 33961781]; DIAPH2 (BioGRID/HPRD) [PMID 12577064, 33961781]; DIAPH3 (BioGRID) [PMID 31871319]; DLG1 (BioGRID) [PMID 31871319]; DLG5 (BioGRID) [PMID 31871319]; DNAJC10 (BioGRID) [PMID 31871319]; DNM1L (BioGRID) [PMID 31871319]; DOCK7 (BioGRID) [PMID 31871319]; DOCK9 (BioGRID) [PMID 31871319]; DSC2 (BioGRID) [PMID 31871319]; DSG2 (BioGRID) [PMID 31871319]; EFHD2 (BioGRID) [PMID 31871319]; EFNB1 (BioGRID) [PMID 31871319]; EFR3A (BioGRID) [PMID 31871319]; EFR3B (BioGRID) [PMID 31871319]; EGFR (BioGRID) [PMID 31871319]; EHBP1 (BioGRID) [PMID 31871319]; EHBP1L1 (BioGRID) [PMID 31871319].
RHOD interacts with EHD2 (BioGRID) [PMID 31871319]; EHD4 (BioGRID) [PMID 31871319]; EIF2AK3 (BioGRID) [PMID 31871319]; EIF3J (BioGRID) [PMID 33961781]; EMC1 (BioGRID) [PMID 31871319]; EMC10 (BioGRID) [PMID 31871319]; EMC2 (BioGRID) [PMID 31871319]; EMC3 (BioGRID) [PMID 31871319]; EMC4 (BioGRID) [PMID 31871319]; EMC7 (BioGRID) [PMID 31871319]; EMC8 (BioGRID) [PMID 31871319]; EMD (BioGRID) [PMID 31871319]; EPB41 (BioGRID) [PMID 31871319]; EPB41L1 (BioGRID) [PMID 31871319]; EPB41L3 (BioGRID) [PMID 31871319]; EPB41L5 (BioGRID) [PMID 31871319]; EPHA2 (BioGRID) [PMID 31871319]; EPHA5 (BioGRID) [PMID 31871319]; EPHB4 (BioGRID) [PMID 31871319]; ERBB2 (BioGRID) [PMID 31871319]; ERBIN (BioGRID) [PMID 31871319]; ESR1 (IntAct/BioGRID) [PMID 31527615]; ESR2 (BioGRID) [PMID 29509190]; ESYT1 (BioGRID) [PMID 31871319]; ESYT2 (BioGRID) [PMID 31871319].
RHOD interacts with ETF1 (BioGRID) [PMID 31871319]; EXD2 (BioGRID) [PMID 31871319]; EXOC3 (BioGRID) [PMID 31871319]; FADS1 (BioGRID) [PMID 31871319]; FAF2 (BioGRID) [PMID 31871319]; FAM131B (BioGRID) [PMID 31871319]; FAM135A (BioGRID) [PMID 31871319]; FAM171A1 (BioGRID) [PMID 31871319]; FAM83B (BioGRID) [PMID 31871319]; FAM91A1 (BioGRID) [PMID 31871319]; FARP1 (BioGRID) [PMID 31871319]; FBL (BioGRID) [PMID 31871319]; FCHO2 (BioGRID) [PMID 31871319]; FERMT2 (BioGRID) [PMID 31871319]; FIBP (BioGRID) [PMID 31871319]; FKBP8 (BioGRID) [PMID 31871319]; FLOT1 (BioGRID) [PMID 31871319]; FLOT2 (BioGRID) [PMID 31871319]; FLRT2 (BioGRID) [PMID 31871319]; FLVCR1 (BioGRID) [PMID 31871319]; FMN2 (BioGRID) [PMID 31871319]; FMNL1 (BioGRID) [PMID 31871319]; FMNL2 (BioGRID) [PMID 31871319]; FNDC3A (BioGRID) [PMID 31871319]; GAB1 (BioGRID) [PMID 31871319].
RHOD interacts with GIT2 (BioGRID) [PMID 31871319]; GOLGA4 (BioGRID) [PMID 31871319]; GOLGA8R (BioGRID) [PMID 31871319]; GOLGB1 (BioGRID) [PMID 31871319]; GORASP2 (BioGRID) [PMID 31871319]; GOSR2 (BioGRID) [PMID 31871319]; GPAT4 (BioGRID) [PMID 31871319]; GPR89A (BioGRID) [PMID 31871319]; GPR89B (BioGRID) [PMID 31871319]; GPRC5A (BioGRID) [PMID 31871319]; GPRIN1 (BioGRID) [PMID 31871319]; GRWD1 (BioGRID) [PMID 31871319]; HACD3 (BioGRID) [PMID 31871319]; HINT2 (BioGRID) [PMID 31871319]; HLA-A (BioGRID) [PMID 31871319]; HLA-B (BioGRID) [PMID 31871319]; HRAS (HPRD) [PMID 15187129]; HSPA12A (BioGRID) [PMID 31871319]; IGF2R (BioGRID) [PMID 31871319]; IGSF3 (BioGRID) [PMID 31871319]; IHH (IntAct/BioGRID) [PMID 21988832]; IMMT (BioGRID) [PMID 31871319]; INF2 (BioGRID) [PMID 31871319]; IQGAP1 (BioGRID) [PMID 31871319]; IQGAP3 (BioGRID) [PMID 31871319].
RHOD interacts with IRS4 (BioGRID) [PMID 31871319]; ITCH (BioGRID) [PMID 31871319]; ITGA1 (BioGRID) [PMID 31871319]; ITGA2 (BioGRID) [PMID 31871319]; ITGA5 (BioGRID) [PMID 31871319]; ITGA6 (BioGRID) [PMID 31871319]; ITGAV (BioGRID) [PMID 31871319]; ITGB1 (BioGRID) [PMID 31871319]; ITGB1BP1 (BioGRID) [PMID 31871319]; ITPR3 (BioGRID) [PMID 31871319]; JAG2 (BioGRID) [PMID 31871319]; JPH1 (BioGRID) [PMID 31871319]; JUP (BioGRID) [PMID 31871319]; KIAA0319L (BioGRID) [PMID 31871319]; KIAA1549 (BioGRID) [PMID 31871319]; KIDINS220 (BioGRID) [PMID 31871319]; KIF14 (BioGRID) [PMID 31871319]; KIF26B (BioGRID) [PMID 31871319]; KIRREL1 (BioGRID) [PMID 31871319]; KRAS (BioGRID) [PMID 33961781]; KRIT1 (BioGRID) [PMID 31871319]; KTN1 (BioGRID) [PMID 31871319]; LAMTOR1 (BioGRID) [PMID 31871319]; LAMTOR3 (BioGRID) [PMID 31871319]; LBR (BioGRID) [PMID 31871319].
RHOD interacts with LEMD3 (BioGRID) [PMID 31871319]; LLGL1 (BioGRID) [PMID 31871319]; LMAN1 (BioGRID) [PMID 31871319]; LMNB1 (BioGRID) [PMID 31871319]; LMNB2 (BioGRID) [PMID 31871319]; LNPEP (BioGRID) [PMID 31871319]; LONP1 (BioGRID) [PMID 31871319]; LPCAT1 (BioGRID) [PMID 31871319]; LRBA (BioGRID) [PMID 31871319]; LRRC59 (BioGRID) [PMID 31871319]; LRRC8A (BioGRID) [PMID 31871319]; LRRC8D (BioGRID) [PMID 31871319]; LRRFIP2 (BioGRID) [PMID 31871319]; LSG1 (BioGRID) [PMID 31871319]; LSR (BioGRID) [PMID 31871319]; LYN (BioGRID) [PMID 31871319]; MACF1 (BioGRID) [PMID 31871319]; MACO1 (BioGRID) [PMID 31871319]; MACROH2A1 (BioGRID) [PMID 31871319]; MAP2K1 (BioGRID) [PMID 31871319]; MAP2K2 (BioGRID) [PMID 31871319]; MAP4K4 (BioGRID) [PMID 31871319]; MAPKAP1 (BioGRID) [PMID 31871319]; MARCKS (BioGRID) [PMID 31871319]; MARK2 (BioGRID) [PMID 31871319].
RHOD interacts with MARK3 (BioGRID) [PMID 31871319]; MAVS (BioGRID) [PMID 31871319]; MBOAT7 (BioGRID) [PMID 31871319]; MCAM (BioGRID) [PMID 31871319]; MCM6 (BioGRID) [PMID 31871319]; MCU (BioGRID) [PMID 31871319]; MDN1 (BioGRID) [PMID 31871319]; MFF (BioGRID) [PMID 31871319]; MICALL1 (BioGRID) [PMID 31871319]; MINK1 (BioGRID) [PMID 31871319]; MMGT1 (BioGRID) [PMID 31871319]; MOSPD2 (BioGRID) [PMID 31871319]; MPP7 (BioGRID) [PMID 31871319]; MPRIP (BioGRID) [PMID 31871319]; MPZL1 (BioGRID) [PMID 31871319]; MRPL16 (BioGRID) [PMID 31871319]; MTARC1 (BioGRID) [PMID 31871319]; MTARC2 (BioGRID) [PMID 31871319]; MTDH (BioGRID) [PMID 31871319]; MTMR1 (BioGRID) [PMID 31871319]; MTOR (BioGRID) [PMID 31871319]; MTPAP (BioGRID) [PMID 31871319]; MUC13 (BioGRID) [PMID 31871319]; MYL6B (BioGRID) [PMID 31871319]; MYO18A (BioGRID) [PMID 31871319].
RHOD interacts with MYO19 (BioGRID) [PMID 31871319]; MYO1B (BioGRID) [PMID 31871319]; MYO1C (BioGRID) [PMID 31871319]; MYO5A (BioGRID) [PMID 31871319]; MYO6 (BioGRID) [PMID 31871319]; MYOF (BioGRID) [PMID 31871319]; NCAPD3 (BioGRID) [PMID 31871319]; NCKAP1 (BioGRID) [PMID 31871319]; NCLN (BioGRID) [PMID 31871319]; NDC1 (BioGRID) [PMID 31871319]; NDUFA10 (BioGRID) [PMID 31871319]; NDUFA5 (BioGRID) [PMID 31871319]; NDUFS1 (BioGRID) [PMID 31871319]; NDUFV1 (BioGRID) [PMID 31871319]; NECTIN2 (BioGRID) [PMID 31871319]; NECTIN3 (BioGRID) [PMID 31871319]; NEDD8 (BioGRID) [PMID 31871319]; NF2 (BioGRID) [PMID 31871319]; NHSL3 (BioGRID) [PMID 31871319]; NIBAN2 (BioGRID) [PMID 31871319]; NISCH (BioGRID) [PMID 31871319]; NOTCH1 (BioGRID) [PMID 31871319]; NOTCH2 (BioGRID) [PMID 31871319]; NSDHL (BioGRID) [PMID 31871319]; NSFL1C (BioGRID) [PMID 31871319].
RHOD interacts with NUMB (BioGRID) [PMID 31871319]; NUP155 (BioGRID) [PMID 31871319]; NUP205 (BioGRID) [PMID 31871319]; OCLN (BioGRID) [PMID 31871319]; OCRL (BioGRID) [PMID 31871319]; OSBPL11 (BioGRID) [PMID 31871319]; OSBPL8 (BioGRID) [PMID 31871319]; OSBPL9 (BioGRID) [PMID 31871319]; PACSIN2 (BioGRID) [PMID 31871319]; PACSIN3 (BioGRID) [PMID 31871319]; PAK4 (BioGRID) [PMID 31871319]; PALD1 (BioGRID) [PMID 31871319]; PALM2AKAP2 (BioGRID) [PMID 31871319]; PARD3 (BioGRID) [PMID 31871319]; PCBP3 (IntAct/BioGRID) [PMID 26186194, 28514442]; PCDH17 (BioGRID) [PMID 31871319]; PCDH7 (BioGRID) [PMID 31871319]; PCNX3 (BioGRID) [PMID 31871319]; PDHX (BioGRID) [PMID 31871319]; PDXDC1 (BioGRID) [PMID 31871319]; PDZD8 (BioGRID) [PMID 31871319]; PEAK1 (BioGRID) [PMID 31871319]; PGRMC2 (BioGRID) [PMID 31871319]; PHACTR4 (BioGRID) [PMID 31871319]; PHB1 (BioGRID) [PMID 31871319].
RHOD interacts with PI4KA (BioGRID) [PMID 31871319]; PICALM (BioGRID) [PMID 31871319]; PIGS (BioGRID) [PMID 31871319]; PIK3C2A (BioGRID) [PMID 31871319]; PIK3R1 (BioGRID) [PMID 31871319]; PIK3R2 (BioGRID) [PMID 31871319]; PKHD1 (BioGRID) [PMID 31871319]; PKN2 (BioGRID) [PMID 31871319]; PKP4 (BioGRID) [PMID 31871319]; PLCB4 (BioGRID) [PMID 31871319]; PLEKHA1 (BioGRID) [PMID 31871319]; PLEKHA5 (BioGRID) [PMID 31871319]; PLEKHG3 (BioGRID) [PMID 31871319]; PLXNA1 (BioGRID/HPRD) [PMID 11784792, 31871319]; PLXNB1 (IntAct) [PMID 22404908]; PLXNB2 (IntAct/BioGRID) [PMID 26186194, 28514442, 31871319, 33961781]; PODXL (BioGRID) [PMID 31871319]; PODXL2 (BioGRID) [PMID 31871319]; POR (BioGRID) [PMID 31871319]; PPA1 (BioGRID) [PMID 31871319]; PPFIA1 (BioGRID) [PMID 31871319]; PPFIBP1 (BioGRID) [PMID 31871319]; PPIA (BioGRID) [PMID 31871319]; PPP1R9A (BioGRID) [PMID 31871319]; PPP2R1A (BioGRID) [PMID 31871319].
RHOD interacts with PRDX2 (BioGRID) [PMID 31871319]; PREB (BioGRID) [PMID 31871319]; PRKAR2A (BioGRID) [PMID 31871319]; PRR5 (BioGRID) [PMID 31871319]; PSMD1 (BioGRID) [PMID 31871319]; PTDSS1 (BioGRID) [PMID 31871319]; PTPN1 (BioGRID) [PMID 31871319]; PTPN13 (BioGRID) [PMID 31871319]; PTPRF (BioGRID) [PMID 31871319]; PTPRJ (BioGRID) [PMID 31871319]; PUS1 (BioGRID) [PMID 31871319]; PUS7 (BioGRID) [PMID 33961781]; RAB11B (BioGRID) [PMID 31871319]; RAB11FIP1 (BioGRID) [PMID 31871319]; RAB11FIP5 (BioGRID) [PMID 31871319]; RAB1A (BioGRID) [PMID 31871319]; RAB23 (BioGRID) [PMID 31871319]; RAB2A (BioGRID) [PMID 31871319]; RAB32 (BioGRID) [PMID 31871319]; RAB35 (BioGRID) [PMID 31871319]; RAB3GAP1 (BioGRID) [PMID 31871319]; RAB7A (BioGRID) [PMID 31871319]; RAB8A (BioGRID) [PMID 31871319]; RAB9A (BioGRID) [PMID 31871319]; RABL3 (BioGRID) [PMID 31871319].
RHOD interacts with RAI14 (BioGRID) [PMID 31871319]; RALGAPA1 (BioGRID) [PMID 31871319]; RALGAPB (BioGRID) [PMID 31871319]; RAP1B (BioGRID) [PMID 31871319]; RASA3 (BioGRID) [PMID 31871319]; RASAL2 (BioGRID) [PMID 31871319]; REEP4 (BioGRID) [PMID 31871319]; RELL1 (BioGRID) [PMID 31871319]; RHOA (BioGRID) [PMID 31871319]; RICTOR (BioGRID) [PMID 31871319]; ROCK1 (BioGRID) [PMID 31871319]; ROCK2 (BioGRID) [PMID 31871319]; ROR2 (BioGRID) [PMID 31871319]; RPL38 (BioGRID) [PMID 31871319]; RPN1 (BioGRID) [PMID 31871319]; RRBP1 (BioGRID) [PMID 31871319]; RUFY1 (BioGRID) [PMID 31871319]; SBF1 (BioGRID) [PMID 31871319]; SCAMP1 (BioGRID) [PMID 31871319]; SCAMP3 (BioGRID) [PMID 31871319]; SCARB1 (BioGRID) [PMID 31871319]; SCD (BioGRID) [PMID 31871319]; SCFD1 (BioGRID) [PMID 31871319]; SCRIB (BioGRID) [PMID 31871319]; SDR39U1 (BioGRID) [PMID 31871319].
RHOD interacts with SEC11A (BioGRID) [PMID 31871319]; SEC22B (BioGRID) [PMID 31871319]; SEC63 (BioGRID) [PMID 31871319]; SEMA6D (BioGRID) [PMID 31871319]; SENP1 (BioGRID) [PMID 31871319]; SENP2 (BioGRID) [PMID 31871319]; SEPTIN10 (BioGRID) [PMID 31871319]; SH3BP4 (BioGRID) [PMID 31871319]; SLC11A2 (BioGRID) [PMID 31871319]; SLC12A2 (BioGRID) [PMID 31871319]; SLC12A4 (BioGRID) [PMID 31871319]; SLC12A7 (BioGRID) [PMID 31871319]; SLC16A1 (BioGRID) [PMID 31871319]; SLC16A3 (BioGRID) [PMID 31871319]; SLC16A7 (BioGRID) [PMID 31871319]; SLC19A1 (BioGRID) [PMID 31871319]; SLC1A5 (BioGRID) [PMID 31871319]; SLC20A2 (BioGRID) [PMID 31871319]; SLC22A4 (BioGRID) [PMID 31871319]; SLC25A1 (BioGRID) [PMID 31871319]; SLC26A6 (BioGRID) [PMID 31871319]; SLC29A1 (BioGRID) [PMID 31871319]; SLC2A1 (BioGRID) [PMID 31871319]; SLC30A1 (BioGRID) [PMID 31871319]; SLC35B2 (BioGRID) [PMID 31871319].
RHOD interacts with SLC38A1 (BioGRID) [PMID 31871319]; SLC38A2 (BioGRID) [PMID 31871319]; SLC38A5 (BioGRID) [PMID 31871319]; SLC39A10 (BioGRID) [PMID 31871319]; SLC39A14 (BioGRID) [PMID 31871319]; SLC39A6 (BioGRID) [PMID 31871319]; SLC39A7 (BioGRID) [PMID 31871319]; SLC3A2 (BioGRID) [PMID 31871319]; SLC4A7 (BioGRID) [PMID 31871319]; SLC6A15 (BioGRID) [PMID 31871319]; SLC6A6 (BioGRID) [PMID 31871319]; SLC6A8 (BioGRID) [PMID 31871319]; SLC7A1 (BioGRID) [PMID 31871319]; SLC7A11 (BioGRID) [PMID 31871319]; SLC7A2 (BioGRID) [PMID 31871319]; SLC7A5 (BioGRID) [PMID 31871319]; SLC7A6 (BioGRID) [PMID 31871319]; SLC9A1 (BioGRID) [PMID 31871319]; SLCO4A1 (BioGRID) [PMID 31871319]; SLITRK4 (BioGRID) [PMID 31871319]; SLITRK5 (BioGRID) [PMID 31871319]; SLK (BioGRID) [PMID 33961781]; SMAD2 (BIND/HPRD) [PMID 15761153]; SMAD4 (BIND/HPRD) [PMID 15761153]; SMPD4 (BioGRID) [PMID 31871319].
RHOD interacts with SMURF2 (BIND/HPRD) [PMID 15761153]; SNAP23 (BioGRID) [PMID 31871319]; SNAP29 (BioGRID) [PMID 31871319]; SNAP47 (BioGRID) [PMID 31871319]; SNAPIN (BioGRID) [PMID 31871319]; SNTB2 (BioGRID) [PMID 31871319]; SOAT1 (BioGRID) [PMID 31871319]; SOWAHC (BioGRID) [PMID 31871319, 33961781]; SPCS1 (BioGRID) [PMID 31871319]; SPCS3 (BioGRID) [PMID 31871319]; SPECC1 (BioGRID) [PMID 31871319]; SPTAN1 (BioGRID) [PMID 31871319]; SPTB (IntAct/BioGRID) [PMID 26186194, 28514442, 33961781]; SPTBN1 (BioGRID) [PMID 31871319]; SPTBN2 (BioGRID) [PMID 31871319]; SRP9 (BioGRID) [PMID 31871319]; SRPRA (BioGRID) [PMID 31871319]; SRPRB (BioGRID) [PMID 31871319]; SSR1 (BioGRID) [PMID 31871319]; SSRP1 (BioGRID) [PMID 31871319]; STAM2 (BioGRID) [PMID 31871319]; STBD1 (BioGRID) [PMID 31871319]; STEAP3 (BioGRID) [PMID 31871319]; STIM1 (BioGRID) [PMID 31871319]; STK11IP (BioGRID) [PMID 31871319].
RHOD interacts with STOM (BioGRID) [PMID 31871319]; STON2 (BioGRID) [PMID 31871319]; STT3A (BioGRID) [PMID 31871319]; STT3B (BioGRID) [PMID 31871319]; STX10 (BioGRID) [PMID 31871319]; STX16 (BioGRID) [PMID 31871319]; STX18 (BioGRID) [PMID 31871319]; STX4 (BioGRID) [PMID 31871319]; STX5 (BioGRID) [PMID 31871319]; STX7 (BioGRID) [PMID 31871319]; STXBP3 (BioGRID) [PMID 31871319]; SULT1A1 (BioGRID) [PMID 31871319]; SUN1 (BioGRID) [PMID 31871319]; SUN2 (BioGRID) [PMID 31871319]; SYAP1 (BioGRID) [PMID 31871319]; SYNE1 (BioGRID) [PMID 31871319]; SYNE2 (BioGRID) [PMID 31871319]; TACC1 (BioGRID) [PMID 31871319]; TBC1D5 (BioGRID) [PMID 31871319]; TFRC (BioGRID) [PMID 31871319]; TGFBR1 (BIND/HPRD) [PMID 15761153]; THEM6 (BioGRID) [PMID 31871319]; TMEM109 (BioGRID) [PMID 31871319]; TMEM201 (BioGRID) [PMID 31871319]; TMEM209 (BioGRID) [PMID 31871319].
RHOD interacts with TMEM214 (BioGRID) [PMID 31871319]; TMEM237 (BioGRID) [PMID 31871319]; TMEM51 (BioGRID) [PMID 31871319]; TMEM87A (BioGRID) [PMID 31871319]; TMOD3 (BioGRID) [PMID 31871319]; TMPO (BioGRID) [PMID 31871319]; TMTC3 (BioGRID) [PMID 31871319]; TMX1 (BioGRID) [PMID 31871319]; TNFRSF10A (BioGRID) [PMID 31871319]; TNS3 (BioGRID) [PMID 31871319]; TOMM40 (BioGRID) [PMID 31871319]; TOR1AIP1 (BioGRID) [PMID 31871319]; TPM1 (BioGRID) [PMID 31871319]; TPM4 (BioGRID) [PMID 31871319]; TRIM25 (BioGRID) [PMID 29117863]; TRIOBP (BioGRID) [PMID 31871319]; TRMT10C (BioGRID) [PMID 31871319]; TRMT61B (IntAct/BioGRID) [PMID 26186194, 28514442, 33961781]; TRPM7 (BioGRID) [PMID 31871319]; TTC19 (BioGRID) [PMID 26186194]; TUBA1B (BioGRID) [PMID 31871319]; TUBB2A (BioGRID) [PMID 31871319]; UBE2J1 (BioGRID) [PMID 31871319]; UBXN4 (BioGRID) [PMID 31871319]; USP6NL (BioGRID) [PMID 31871319].
RHOD interacts with USP9X (BioGRID) [PMID 31871319]; UTP20 (BioGRID) [PMID 31871319]; UTRN (BioGRID) [PMID 31871319]; VAMP3 (BioGRID) [PMID 31871319]; VAMP7 (BioGRID) [PMID 31871319]; VAMP8 (BioGRID) [PMID 31871319]; VANGL1 (BioGRID) [PMID 31871319]; VANGL2 (BioGRID) [PMID 31871319]; VAPA (BioGRID) [PMID 31871319]; VAPB (BioGRID) [PMID 31871319]; VASN (BioGRID) [PMID 31871319]; VCP (BioGRID) [PMID 31871319]; VPS13A (BioGRID) [PMID 31871319]; VPS33B (BioGRID) [PMID 31871319]; VPS45 (BioGRID) [PMID 31871319]; VRK2 (BioGRID) [PMID 31871319]; VTI1B (BioGRID) [PMID 31871319]; WASF2 (BioGRID) [PMID 31871319]; WDR1 (BioGRID) [PMID 31871319]; WDR11 (BioGRID) [PMID 31871319]; WDR41 (BioGRID) [PMID 31871319]; WDR6 (BioGRID) [PMID 31871319]; XPO5 (BioGRID) [PMID 31871319]; XPR1 (BioGRID) [PMID 31871319]; YARS2 (BioGRID) [PMID 31871319].
RHOD interacts with YES1 (BioGRID) [PMID 31871319]; YKT6 (BioGRID) [PMID 31871319]; ZC3HAV1 (BioGRID) [PMID 31871319]; ZDHHC5 (BioGRID) [PMID 31871319].
RHOD is in a complex with FILIP1 (CORUM) [PMID 23087206]; WHAMM (CORUM) [PMID 23087206].